Organism: Caenorhabditis elegans
Source: Gene Ontology annotations
Aspect: biological process
Evidence codes: IBA biological aspect of ancestor; IGI genetic interaction; IMP mutant phenotype; ISS sequence or structural similarity

Genes annotated directly (9):
- lmn-1 (Lamin-1): involved in, IMP PMID:11071918
- frk-1 (Fer-related kinase 1): involved in, IMP PMID:15958510
- uri-1 (Unconventional prefoldin RPB5 interactor): involved in, IGI with gld-1, gld-2 PMID:16436622; IMP PMID:16436622
- mls-2 (Homeobox protein mls-2): involved in, IMP PMID:16107479
- tipn-1 (Protein TIPIN homolog): involved in, ISS
- der-2 (Derlin-2): involved in, ISS
- rnt-1 (Runt-related transcription factor rnt-1): involved in, IMP PMID:16236764
- chl-1 (ATP-dependent DNA helicase chl-1): involved in, IMP PMID:21968058
- cye-1 (G1/S-specific cyclin-E): involved in, IMP PMID:10952902

Genes annotated directly: involved in, IBA (5):
egl-15, let-60, let-756, pvf-1, unc-62

Further genes annotated to more specific terms (9):
- atx-2 (Ataxin-2 homolog;Sm domain-containing protein)
- fog-2 (F-box domain-containing protein)
- glp-1 (glp-1/Notch intracellular domain)
- hop-1 (Presenilin hop-1)
- lag-2 (Protein lag-2)
- let-23 (Receptor tyrosine-protein kinase let-23;receptor protein-tyrosine kinase)
- mab-5 (Homeobox protein mab-5)
- pab-1 (Polyadenylate-binding protein)
- sel-8 (Protein lag-3)

GO term: positive regulation of cell population proliferation
Any process that activates or increases the rate or extent of cell proliferation.
Identifier: GO:0008284
Synonyms: up regulation of cell proliferation; up-regulation of cell proliferation; upregulation of cell proliferation
Parent terms: is a regulation of cell population proliferation; is a positive regulation of cellular process
Regulates: positively regulates cell population proliferation
Child terms with annotated genes: positive regulation of epithelial cell proliferation (2); positive regulation of germ cell proliferation (4); positive regulation of stem cell proliferation (5)
